# Vitamin K Metabolism

Organism: Mus musculus
Source: SMPDB, Enrichment Map gene sets
Note: members projected from human orthologs

Genes (3):
Ggcx, Nqo1, Vkorc1

Identifier: SMP0000464
